Organism: Homo sapiens
Source: Harmonizome dataset Reactome Pathways 2024
Set type: pathway
Association: protein-pathway associations from curated pathways
Measurement: association by literature curation

Genes (8):
TGFB1 TGFBR1 ZFYVE9 TGFBR2 FKBP1A SMAD4 SMAD3 SMAD2

Gene list: Signaling by TGF-beta Receptor Complex in Cancer
Link: https://reactome.org/PathwayBrowser/#/R-HSA-3304351
